Organism: Homo sapiens
Source: HGNC gene groups

Members (8):
RAD21, REC8, SMC1A, SMC1B, SMC3, STAG1, STAG2, STAG3

Gene group: Cohesin complex
Cohesin is a protein complex that regulates the separation of sister chromatids during cell division, either mitosis or meiosis. References: PMID:23831059.
Identifier: HGNC group 1060
